FBXO48 (Homo sapiens): relations recorded in curated interaction databases

FBXO48 interacts with DDX39A (BioGRID) [PMID 32393512]; PRKN (BioGRID) [PMID 35256949]; SKP1 (IntAct/BioGRID) [PMID 32296183].